# PMC6101942-elife-35786-supp4.xlsx-RA D6 VS D3 ANC-down-Unnamed 0

Organism: Homo sapiens
Source: Enrichr library Rummagene signatures
Set type: gene sets mined from supplementary tables of open-access papers
Resource: https://rummagene.com/

Labelled down (90):
- ACTC1 (actin alpha cardiac muscle 1)
- ANK2 (ankyrin 2)
- ARL4C (ARF like GTPase 4C)
- ASS1 (argininosuccinate synthase 1)
- BCL11A (BCL11 transcription factor A)
- BMP2 (bone morphogenetic protein 2)
- BMP4 (bone morphogenetic protein 4)
- BOC (BOC cell adhesion associated, oncogene regulated)
- CAPN6 (calpain 6)
- CD9 (CD9 molecule)
- CDH23 (cadherin related 23)
- CDH9 (cadherin 9)
- CEMIP2 (cell migration inducing hyaluronidase 2)
- CHRDL1 (chordin like 1)
- CKMT1A (creatine kinase, mitochondrial 1A)
- CKMT1B (creatine kinase, mitochondrial 1B)
- CLDN6 (claudin 6)
- CNTN2 (contactin 2)
- CNTNAP2 (contactin associated protein 2)
- CTSL (cathepsin L)
- CTSV (cathepsin V)
- CXADR (CXADR cell adhesion molecule)
- DAZ1 (deleted in azoospermia 1)
- DAZ2 (deleted in azoospermia 2)
- DAZ3 (deleted in azoospermia 3)
- DAZ4 (deleted in azoospermia 4)
- DAZL (deleted in azoospermia like)
- DMBX1 (diencephalon/mesencephalon homeobox 1)
- DMKN (dermokine)
- EHD2 (EH domain containing 2)
- EPHB1 (EPH receptor B1)
- FJX1 (four-jointed box kinase 1)
- GABRB3 (gamma-aminobutyric acid type A receptor subunit beta3)
- GLDC (glycine decarboxylase)
- GPX3 (glutathione peroxidase 3)
- GREM1 (gremlin 1, DAN family BMP antagonist)
- ID2 (inhibitor of DNA binding 2)
- IGFBP5 (insulin like growth factor binding protein 5)
- INA (internexin neuronal intermediate filament protein alpha)
- KRT19 (keratin 19)
- LCTL (lactase like)
- LHX5 (LIM homeobox 5)
- LIX1 (limb and CNS expressed 1)
- LMO1 (LIM domain only 1)
- LMO3 (LIM domain only 3)
- LSR (lipolysis stimulated lipoprotein receptor)
- LTBP1 (latent transforming growth factor beta binding protein 1)
- MAP2 (microtubule associated protein 2)
- MYL9 (myosin light chain 9)
- NECTIN1 (nectin cell adhesion molecule 1)
- NMNAT2 (nicotinamide nucleotide adenylyltransferase 2)
- NPY (neuropeptide Y)
- NRIP3 (nuclear receptor interacting protein 3)
- OLFM1 (olfactomedin 1)
- OTX2 (orthodenticle homeobox 2)
- PAMR1 (peptidase domain containing associated with muscle regeneration 1)
- PAX2 (paired box 2)
- PAX7 (paired box 7)
- PCDH11X (protocadherin 11 X-linked)
- PCDH11Y (protocadherin 11 Y-linked)
- PCYT1B (phosphate cytidylyltransferase 1B, choline)
- PDE1B (phosphodiesterase 1B)
- PIPOX (pipecolic acid and sarcosine oxidase)
- PKIA (cAMP-dependent protein kinase inhibitor alpha)
- PMEL (premelanosome protein)
- PODXL (podocalyxin like)
- PRSS8 (serine protease 8)
- RAB15 (RAB15, member RAS oncogene family)
- RMC1 (regulator of MON1-CCZ1)
- SEMA3A (semaphorin 3A)
- SEZ6 (seizure related 6 homolog)
- SHISA2 (shisa family member 2)
- SLC6A8 (solute carrier family 6 member 8)
- SLC7A8 (solute carrier family 7 member 8)
- TAGLN (transgelin)
- TEK (TEK receptor tyrosine kinase)
- TENM4 (teneurin transmembrane protein 4)
- TFAP2C (transcription factor AP-2 gamma)
- THBS1 (thrombospondin 1)
- TPBG (trophoblast glycoprotein)
- TRPM3 (transient receptor potential cation channel subfamily M member 3)
- TSPAN2 (tetraspanin 2)
- TTC29 (tetratricopeptide repeat domain 29)
- UCP2 (uncoupling protein 2)
- VASH2 (vasohibin 2)
- VAT1L (vesicle amine transport 1 like)
- VSNL1 (visinin like 1)
- WNT4 (Wnt family member 4)
- ZIC3 (Zic family zinc finger 3)
- ZIC5 (Zic family zinc finger 5)

Study: PMC6101942
